neurocirculatory asthenia
Caenorhabditis elegans, Alliance of Genome Resources disease annotations

A somatoform disorder that involves heart disease symptoms without any identifiable physiological abnormalities.

Identifier: DOID:11569
Synonyms: cardiac neuroses; cardiac neurosis; cardiovascular malfunction arising from mental factors; cardiovascular neurosis; Da Costa's syndrome; Effort Syndrome
Parent terms: is a anxiety disorder; is a somatoform disorder
Child terms with annotated genes: Orthostatic Intolerance (4)
Evidence codes: IEA electronic annotation

Associated genes (3):
- gpb-1 (Guanine nucleotide-binding protein subunit beta-1;WD_REPEATS_REGION domain-containing protein): implicated via orthology, IEA based on GNB3 (Hsa)
- gsa-1 (Guanine nucleotide-binding protein G(s) subunit alpha): implicated via orthology, IEA based on GNAS (Hsa)
- dat-1 (Sodium-dependent dopamine transporter): implicated via orthology, IEA based on SLC6A2 (Hsa)

Further genes annotated to more specific terms (3):
hsp-4, tbh-1, hsp-3
